positive regulation of neuron death (GO:1901216)
Caenorhabditis elegans, WormEnrichr library Coexpression Predicted GO Biological Process 2018

Set type: genes predicted for the term from their co-expression with genes already linked to it

Genes (200):
acy-2, rab-3, lgc-31, eat-4, tat-3, nlp-14, lgc-30, dop-3, tbc-16, daf-4, lgc-37, cwp-5, unc-10, acr-5, trpp-8, gbb-2, lgc-56, exp-1, cho-1, snn-1, scd-2, aat-5, olrn-1, mgl-3, cmk-1,
npr-4, npr-17, snet-1, trp-1, rrf-3, sbt-1, M03C11.1, aex-6, unc-25, pmr-1, nmr-1, lgc-58, lite-1, mec-14, unc-16, nlp-1, hecd-1, nca-2, rabx-5, glo-2, daf-5, hecw-1, unc-7, ser-2, osm-3,
dyn-1, tank-1, glr-5, gpa-14, dop-1, pdfr-1, tbc-8, twk-17, snt-4, rimb-1, odr-3, cls-2, acr-6, gpa-2, gar-2, grk-2, mtm-6, pkc-1, sulp-1, avr-14, mec-4, tag-180, lgc-38, tom-1, kin-1,
daf-2, K11H12.9, mod-1, gpa-3, cpna-4, egl-36, mdt-17, gbb-1, rab-37, dgk-1, lgc-39, ckr-2, flp-1, scrm-1, lgc-46, unc-26, irk-3, gnrr-4, glc-3, npr-27, ckk-1, qui-1, gar-1, ida-1, cha-1,
pad-1, tbc-17, twk-7, unc-58, npr-23, F10E7.9, unc-11, pifk-1A, nra-1, egl-4, pde-2, nhr-6, abts-3, efl-2, pcf-11, ttc-7, unc-2, dkf-2, gcy-8, ncx-4, F54C9.7, ser-3, unc-9, trp-2, gpa-7,
gpcp-1, npr-3, npr-14, pde-3, ser-7, npr-18, amt-3, tig-2, gcs-1, flp-12, atl-1, eel-1, K09E9.4, kcnl-2, ubc-21, egl-47, klu-2, znfx-1, egl-10, unc-103, unc-80, lgc-50, gst-4, F21D12.3, klu-1,
ser-4, kvs-1, twk-43, egl-21, gcy-15, snt-5, twk-29, ubr-1, mod-5, pde-4, dop-5, lgc-10, mef-2, lgc-57, dop-2, unc-13, marc-5, egl-2, ptl-1, unc-79, rbf-1, tyra-3, rga-6, unc-104, npr-16,
gcy-18, mak-1, daf-37, trk-1, sol-1, unc-77, cal-4, hrde-1, cdka-1, mec-18, flp-9, pde-1, snt-3, ubc-17, cab-1, let-765, unc-17, unc-63, snt-1, gcy-28, lin-41, unc-41, unc-31, inpp-1, madd-4
